# Golgi cisterna

Organism: Candida albicans SC5314
Source: Gene Ontology annotations
Aspect: cellular component
Evidence codes: IBA biological aspect of ancestor

Any of the thin, flattened membrane-bounded compartments that form the central portion of the Golgi complex.

Genes annotated directly (1):
- CAALFM_C202000WA (uncharacterized protein): is active in, IBA

Further genes annotated to more specific terms (13):
ANP1 CAALFM_C103050WA CAALFM_C205050CA CAALFM_C406770WA CAALFM_C504860CA CAALFM_C602940CA CAALFM_C701740CA HOC1 MNN11 MNN9 MNT1 OCH1 VAN1

Identifier: GO:0031985
Synonyms: Golgi apparatus cisterna
Parent terms: is a Golgi apparatus subcompartment; part of Golgi stack
Child terms with annotated genes: Golgi cis cisterna (9); Golgi trans cisterna (1); Golgi medial cisterna (4); Golgi cisterna membrane (1)
